Organism: Homo sapiens
Source: Rat Genome Database disease ontology annotations
Evidence codes: IAGP association of genotype and phenotype

Genes annotated directly (1):
- MIEF1 (mitochondrial elongation factor 1): IAGP from ClinVar; IAGP from OMIM

Disease: Optic Atrophy 14
A disease characterized by adult-onset progressive reduction in visual acuity, with visual field defects progressing from the periphery to the center. Caused by heterozygous mutation in the MIEF1 gene on chromosome 22q13.
Identifier: DOID:9009065
Synonyms: OPA14
Parent terms: is a Hereditary Optic Atrophies
